Disease: spondylometaepiphyseal dysplasia, short limb-hand type
Species: Homo sapiens
Database: Rat Genome Database disease ontology annotations
Description: A spondyloepimetaphyseal dysplasia characterized by short stature, short limbs and hands, and typical radiological features which include platyspondyly, metaphyseal, and epiphyseal involvement, short tubular bones of the limbs, and abnormal calcification of cartilage that has material basis in homozygous or compound heterozygous mutation in the DDR2 gene on chromosome 1q23.3.
Identifier: DOID:0112196
Synonyms: SMED, Short Limb-Abnormal Calcification Type; SMED, short limb-hand type; SMED-SL; SMED-SL/AC; SMED type 2; SMED Type II
Parent terms: is a autosomal recessive disease; is a spondyloepimetaphyseal dysplasia; is a Dwarfism
Evidence codes: EXP inferred from experiment; IAGP association of genotype and phenotype

Genes annotated directly (1):
- DDR2 (discoidin domain receptor tyrosine kinase 2): EXP from CTD; IAGP from ClinVar; IAGP from OMIM; 4 more
